Set: mir1246
Species: Homo sapiens
Database: Harmonizome dataset GeneRIF Biological Term Annotations
Description: microRNA 1246. microRNAs (miRNAs) are short (20-24 nt) non-coding RNAs that are involved in post-transcriptional regulation of gene expression in multicellular organisms by affecting both the stability and translation of mRNAs. miRNAs are transcribed by RNA polymerase II as part of capped and polyadenylated primary transcripts (pri-miRNAs) that can be either protein-coding or non-coding. The primary transcript is cleaved by the Drosha ribonuclease III enzyme to produce an approximately 70-nt stem-loop precursor miRNA (pre-miRNA), which is further cleaved by the cytoplasmic Dicer ribonuclease to generate the mature miRNA and antisense miRNA star (miRNA*) products. The mature miRNA is incorporated into a RNA-induced silencing complex (RISC), which recognizes target mRNAs through imperfect base pairing with the miRNA and most commonly results in translational inhibition or destabilization of the target mRNA. The RefSeq represents the predicted microRNA stem-loop. [provided by RefSeq, Sep 2009] (NCBI Entrez Gene Database, 100302142)
Set type: biological term
Association: gene-biological term associations from literature-supported statements describing functions of genes
Measurement: association by literature curation

Genes (5):
CCNG2, DYRK1A, MIR1246, MIR1256, TP53
